Compound: SRPIN340
Species: Homo sapiens
Database: Probes & Drugs

Targets (4):
- KDR (kinase insert domain receptor): biochemical pActivity 6.02
- SRPK1 (SRSF protein kinase 1): biochemical pActivity 6.56; cellular pActivity 5.63
- SRPK2 (SRSF protein kinase 2): biochemical pActivity 5.48; cellular pActivity 5.59
- SRPK3 (SRSF protein kinase 3): biochemical pActivity 7.57; cellular pActivity 6.4
